cell aging
Homo sapiens, Harmonizome dataset GO Biological Process Annotations 2015

An aging process that has as participant a cell after a cell has stopped dividing. Cell aging may occur when a cell has temporarily stopped dividing through cell cycle arrest (GO:0007050) or when a cell has permanently stopped dividing, in which case it is undergoing cellular senescence (GO:0090398). May precede cell death (GO:0008219) and succeed cell maturation (GO:0048469). (Gene Ontology, GO_0007569)

Link: http://amigo.geneontology.org/amigo/term/GO:0007569
Set type: biological process

Genes (60):
- MAPK14 (mitogen-activated protein kinase 14)
- CDK1 (cyclin dependent kinase 1)
- TBX3 (T-box transcription factor 3)
- DNAJA3 (DnaJ heat shock protein family (Hsp40) member A3)
- SMC5 (structural maintenance of chromosomes 5)
- CDKN2A (cyclin dependent kinase inhibitor 2A)
- BGLAP (bone gamma-carboxyglutamate protein)
- MIF (macrophage migration inhibitory factor)
- CTC1 (CST telomere replication complex component 1)
- TERT (telomerase reverse transcriptase)
- HRAS (HRas proto-oncogene, GTPase)
- PLA2R1 (phospholipase A2 receptor 1)
- HTT (huntingtin)
- MME (membrane metalloendopeptidase)
- ICAM1 (intercellular adhesion molecule 1)
- BCL2 (BCL2 apoptosis regulator)
- SMC6 (structural maintenance of chromosomes 6)
- TP53 (tumor protein p53)
- CALR (calreticulin)
- SRF (serum response factor)
- ROMO1 (reactive oxygen species modulator 1)
- ECRG4 (ECRG4 augurin precursor)
- WNT16 (Wnt family member 16)
- CHEK1 (checkpoint kinase 1)
- SERPINE1 (serpin family E member 1)
- LIMS1 (LIM zinc finger domain containing 1)
- CDKN1A (cyclin dependent kinase inhibitor 1A)
- HMGA1 (high mobility group AT-hook 1)
- ZMIZ1 (zinc finger MIZ-type containing 1)
- BMAL1 (basic helix-loop-helix ARNT like 1)
- TERF2 (telomeric repeat binding factor 2)
- TBX2 (T-box transcription factor 2)
- BRCA2 (BRCA2 DNA repair associated)
- ILK (integrin linked kinase)
- ERCC1 (ERCC excision repair 1, endonuclease non-catalytic subunit)
- KAT6A (lysine acetyltransferase 6A)
- ATR (ATR checkpoint kinase)
- NUP62 (nucleoporin 62)
- NSMCE2 (NSE2 SUMO ligase component of SMC5/6 complex)
- SIRT1 (sirtuin 1)
- MAPKAPK5 (MAPK activated protein kinase 5)
- CHEK2 (checkpoint kinase 2)
- PRELP (proline and arginine rich end leucine rich repeat protein)
- SOD1 (superoxide dismutase 1)
- PML (PML nuclear body scaffold)
- MAP2K1 (mitogen-activated protein kinase kinase 1)
- NOX4 (NADPH oxidase 4)
- ULK3 (unc-51 like kinase 3)
- NPM1 (nucleophosmin 1)
- PRKCD (protein kinase C delta)
- ID2 (inhibitor of DNA binding 2)
- WRN (WRN RecQ like helicase)
- TP63 (tumor protein p63)
- PDCD4 (programmed cell death 4)
- ENG (endoglin)
- OPA1 (OPA1 mitochondrial dynamin like GTPase)
- MORC3 (MORC family CW-type zinc finger 3)
- HMGA2 (high mobility group AT-hook 2)
- MNT (MAX network transcriptional repressor)
- ATM (ATM serine/threonine kinase)
